Organism: Homo sapiens
Source: miEAA, NPInter mature

microRNAs (32):
- hsa-miR-32-3p
- hsa-miR-1306-3p
- hsa-miR-874-3p
- hsa-miR-924
- hsa-miR-627-5p
- hsa-miR-326
- hsa-miR-31-5p
- hsa-miR-330-3p
- hsa-miR-92a-1-5p
- hsa-miR-376a-5p
- hsa-miR-148a-3p
- hsa-miR-324-3p
- hsa-miR-3155a
- hsa-miR-1237-3p
- hsa-miR-484
- hsa-miR-10b-3p
- hsa-miR-367-3p
- hsa-miR-578
- hsa-miR-3153
- hsa-miR-571
- hsa-miR-363-3p
- hsa-miR-25-3p
- hsa-miR-4290
- hsa-miR-365a-3p
- hsa-miR-365b-3p
- hsa-miR-1278
- hsa-miR-92b-3p
- hsa-miR-561-3p
- hsa-miR-483-3p
- hsa-miR-1913
- hsa-miR-500a-3p
- hsa-miR-335-3p

microRNA set: CD4
